Organism: Rattus norvegicus
Source: Gene Ontology annotations
Aspect: cellular component
Evidence codes: IDA direct assay

Genes annotated directly (3):
- Gria2 (glutamate ionotropic receptor AMPA type subunit 2): located in, IDA PMID:28057533
- Baiap2 (BAR/IMD domain containing adaptor protein 2): located in, IDA PMID:15673667
- Pick1 (protein interacting with PRKCA 1): located in, IDA PMID:28057533

GO term: dendritic spine cytoplasm
The region of the neuronal cytoplasm located in dendritic spines.
Identifier: GO:0061846
Parent terms: is a dendrite cytoplasm; part of dendritic spine
